negative regulation of RIG-I signaling pathway
Homo sapiens, Gene Ontology annotations

Any process that stops, prevents, or reduces the frequency, rate or extent of the RIG-I signaling pathway.

Identifier: GO:0039536
Synonyms: negative regulation of DDX58 signaling pathway; negative regulation of retinoic acid inducible gene I signaling pathway; negative regulation of RIG-I signalling pathway
Parent terms: is a negative regulation of cytoplasmic pattern recognition receptor signaling pathway; is a regulation of RIG-I signaling pathway
Regulates: negatively regulates RIG-I signaling pathway
Aspect: biological process
Evidence codes: IBA biological aspect of ancestor; IDA direct assay; IEA electronic annotation; IMP mutant phenotype

Genes annotated directly (8):
- DHX58 (DExH-box helicase 58): involved in, IDA PMID:18411269; IMP PMID:21187438; IBA; IEA
- NPLOC4 (NPL4 homolog, ubiquitin recognition factor): involved in, IMP PMID:26471729
- NLRX1 (NLR family member X1): involved in, IBA
- C1QBP (complement C1q binding protein): involved in, IDA PMID:19164550
- SEC14L1 (SEC14 like lipid binding 1): involved in, IMP PMID:23843640; IBA
- UFD1 (ubiquitin recognition factor in ER associated degradation 1): involved in, IMP PMID:26471729
- GPATCH3 (G-patch domain containing 3): involved in, IMP PMID:28414768; IEA; IBA
- RNF125 (ring finger protein 125): involved in, IDA PMID:17460044; IDA PMID:26471729
